# U-101387

Organism: Homo sapiens
Source: Probes & Drugs

Targets (8):
- ADRA2C (adrenoceptor alpha 2C): biochemical pActivity 5.59
- HRH1 (histamine receptor H1): biochemical pActivity 5.13
- DRD4 (dopamine receptor D4): biochemical pActivity 8.44
- DRD1 (dopamine receptor D1): biochemical pActivity 5.08
- DRD2 (dopamine receptor D2): biochemical pActivity 5.29
- DRD3 (dopamine receptor D3): biochemical pActivity 5.56
- ADRA1A (adrenoceptor alpha 1A): biochemical pActivity 5.38
- HTR2A (5-hydroxytryptamine receptor 2A): biochemical pActivity 5.79
